acrocapitofemoral dysplasia
Rattus norvegicus, Rat Genome Database disease ontology annotations

An osteochondrodysplasia characterized by postnatal-onset disproportionate short stature, relatively large head, narrow thorax, lumbar lordosis, short limbs, and brachydactyly with small broad nails and that has material basis in homozygous mutation in the Indian hedgehog homolog (IHH) gene on chromosome 2q35.

Identifier: DOID:0050604
Synonyms: ACFD
Parent terms: is a brachydactyly; is a autosomal recessive disease; is a osteochondrodysplasia; is a Growth Disorders
Evidence codes: ISO sequence orthology

Genes annotated directly (1):
- Ihh (Indian hedgehog signaling molecule): ISO from CTD; ISO from OMIM; ISO PMID:12632327; 1 more
